GYG1
Homo sapiens, miEAA, miRTarBase mature

microRNAs (3):
hsa-let-7b-5p, hsa-miR-31-5p, hsa-miR-34a-5p
